Compound: Synephrine
Species: Homo sapiens
Database: Probes & Drugs

Targets (8):
- AMPC: biochemical pActivity 4.75
- ALDH1A1 (aldehyde dehydrogenase 1 family member A1): biochemical pActivity 4.65
- THPO (thrombopoietin): biochemical pActivity 5.0
- CHRM1 (cholinergic receptor muscarinic 1): biochemical pActivity 5.85
- NMUR2 (neuromedin U receptor 2): cellular pActivity 5.18
- BLM (BLM RecQ like helicase): biochemical pActivity 8.55
- SMN1 (survival of motor neuron 1, telomeric): biochemical pActivity 6.15
- HTR1A (5-hydroxytryptamine receptor 1A): biochemical pActivity 4.2
